NAD transmembrane transport
Schizosaccharomyces pombe, Gene Ontology annotations

The process in which a nicotinamide adenine dinucleotide is transported across a membrane; transport may be of either the oxidized form, NAD, or the reduced form, NADH.

Identifier: GO:0035352
Synonyms: NAD membrane transport
Parent terms: is a NAD transport; is a purine-containing compound transmembrane transport; is a nucleotide transmembrane transport
Child terms with annotated genes: mitochondrial NAD transmembrane transport (1)
Aspect: biological process
Evidence codes: IBA biological aspect of ancestor

Genes annotated directly (1):
- yea6 (NAD+ transporter): involved in, IBA
